microRNA set: catalytic step 2 spliceosome (GO:0071013)
Species: Rattus norvegicus
Database: miEAA, GO Annotations indirect mature

microRNAs (1):
rno-miR-450a-5p
